ZNF616 (zinc finger protein 616)
Homo sapiens, ChEA3 tissue library, cervix

Content: genes co-expressed with the factor in samples of this tissue

Co-expressed genes (300):
MTRES1, ATG12, RPL12P15, RPL35P1, RP11-456P18.2, ZNF260, RP11-617J18.1, RP11-407P2.1, RPL34P23, ANKDD1B, RP11-10D7.5, MED7, TMEM167B, DNAJC19P9, CLEC1B, USP29, FBXW12, CTC-498M16.3, AKAP7, NKAPL, PDE6H, CTD-2561J22.2, FGF9, STX8, TXNDC9,
RP11-51O6.1, OR4F13P, WASHC3, MARCHF3, CNPY4, XCR1, CCL3L3, SRFBP1, CRYBA1, RPL23AP3, RPL5P24, CTD-2186M15.1, MAP3K8, RP11-267J23.1, RPL7P20, PIGP, RP11-500M8.6, TRIM13, PGGT1B, RPL21P104, AC006461.2, RPL21P18, TIGAR, NDUFA5, PCDHGA5,
RP11-188I24.1, SNRPGP15, FAM3B, ZNF766, ZNF277, CWF19L2, ZNF226, GGTA1P, CD1A, LACC1, RP11-615I16.1, RPS3AP39, RP1-292B18.1, PEX2, SPRYD7, NDST3, KCNE1, MGAT4EP, TM6SF1, RPL17P50, COPS4, RAP1BP1, VNN3P, NPM1P50, LAMTOR3P2,
RP11-277B15.1, EEF1A1P31, RP11-190G13.4, PPIAP32, NBPF17P, RP11-452D12.1, ZNF682, C8orf89, MOGAT1, HSPA8P18, UBE2D3P2, RP3-369A17.6, CBX1P1, AC005251.3, PDCL2, SDHAF4, CD200, SYT6, TRGV6, HMGB1P37, TMEM163, RPS15AP16, RPL17P49, RPS15AP3, FABP5P1,
RPL10P14, UBBP3, BET1, RP11-81H14.3, RP11-14K2.1, RP13-235E23.1, LRRC74A, RP11-763B22.11, IGHVII-28-2, APOOP5, RP3-477M7.5, RP11-58K22.2, MYL6P3, GS1-309P15.4, RPL23AP93, FCER2, KRT8P44, MPHOSPH6, RP11-445N18.3, NIPA2P4, NPM1P48, RPS27P14, RPL31P12, RP11-30K9.1, MYL12BP2,
EEF1A1P24, AC073465.3, SNX31, RPL21P44, CCL3, RSBN1L, TMEM167A, TRBC2, NDUFA5P2, MARCHF1, RPL5P25, FAM204A, ANAPC10, AC138645.1, HNRNPA1P6, RPL17P20, USP26, GZMK, C19orf84, AC009414.1, RP11-428G5.7, TYR, AC004938.5, ARL6IP1P1, RPS3AP29,
LZIC, PPIAP16, LECT2, SNTG1, CTD-2651B20.5, RP11-9D8.1, RPS27P23, AC079922.2, TLR4, DRC12, MOSPD2, RP11-175B9.3, RPL7P18, APOM, CNOT4, AC079807.3, IGLC7, UBE2W, CDC42P5, BOD1L1, C8orf44, RP11-532L16.1, AC003080.4, CCT8P1, COMMD3,
CTD-2184D3.1, ATP5MGL, AC113404.1, RPL10P5, TNF, ZNF273, ZNF33A, PIBF1, RPL19P11, SCP2, MAGOHB, HNRNPKP4, ZNF391, RPL7P52, NSUN6, EEF1AKMT1, CENPC, CHURC1-FNTB, ZNF350, SDCCAG8, AC013404.1, CTD-3092A11.3, MRPS18C, CPB1, RP1-99E18.2,
S100B, AC011933.2, FBXL5, YWHAZP3, AP000936.1, ZNF24, ARHGDIG, ZNF177, CKLF-CMTM1, ACRV1, EREG, CTD-2158P22.1, METTL14, CMTM7, SLC38A6, DCPH1, MRPL33, CTD-2547L16.3, TNNI2, PTER, ANKUB1, CH17-8C20.5, VNN1, TET2, HNF4G,
SLC30A4, DSE, UFM1, RP11-170M17.2, MAP3K13, ZNF675, IL1B, SHOC2, AL592183.1, LCK, RP11-114H23.3, ANKRD20A4P, MPHOSPH8, MAP1LC3C, RP4-706A16.3, CCDC186, NPL, ZNF396, GTF2B, LYSMD3, RPL12P1, ENO1P1, DNAH10OS, HLA-DQA2, GNPDA2,
AC090602.2, LIN7C, RP11-247I13.3, RPL34P34, ZNF43, CTD-2090I13.3, IL6R, ANKRD62, RP5-1056L3.3, CEP85L, ZNF175, CYP1A2, GPR84, TCEAL8, FRMD4B, RPS4XP16, RPL6P7, LARP7, POLK, RP11-18B3.2, RASGRP4, TMEM126A, RD3, TERB1, MGAT4A,
TRGC1, APC, ETFDH, RCHY1, DNAJB14, RPL7P32, CCL4L2, CCL4, ZNF91, ZNF490, ECHDC1, SENP7, RP11-444E17.6, TSNAX, CCNH, RPGRIP1L, ZRSR2, UPF2, G0S2, AC009487.6, RP11-771F20.1, ZNF281, ZNF799, RAB9A, MTND4P15
